# TE5

Organism: Homo sapiens
Source: Harmonizome dataset DepMap CRISPR Gene Dependency
Set type: cell line
Association: gene-cell line associations by sensitivity of cell line to gene knockdown
Measurement: relative cell proliferation

Genes (687):
CHML, PROK1, ZNF112, SPRY3, TMEM130, NINL, OR10V1, DRC2, CCDC70, MAGEB10, TAS2R20, SLC25A40, TAS2R13, PARP6, TASOR2, FLVCR2, PTGER2, SPAG8, VAMP8, MTARC1, MOGAT3, OR2F2, IFT20, FNDC7, FXYD4,
TULP2, OR5H14, ODF2L, CTPS2, TATDN3, TEX47, PTPN4, ALDH2, ALKBH4, CATSPERE, RIN2, P2RX3, DXO, ARRB2, MEIOB, CYP3A5, DLG4, ABHD12B, ZFP92, SRRM5, TXNDC16, TCEAL1, ZNF222, DIAPH2, DRGX,
EML4, AIF1, C2orf15, C1orf54, DEF6, PCSK1, MID2, RARRES1, CXCL12, ANKRD22, EEF1AKMT1, RNF38, OR2L13, OR52W1, ZSCAN25, SPOPL, SEPTIN10, MAD1L1, CFC1B, AGL, BCORL1, WDR41, RALGAPA2, ME1, RBM12B,
NWD2, CYP27C1, SLC39A12, SEZ6, REP15, SLC16A12, KRTAP20-3, BMP2, PON1, MPPED2, OXGR1, ADGRG1, GIGYF1, CST3, ZC2HC1A, CCN1, FERMT3, GPR137C, COLGALT1, ANGEL1, ARMH1, HESX1, TMEM178A, ZNF689, UCP2,
ATP1B4, BLOC1S6, FAM177A1, FOXN1, IRS4, SULT6B1, RASD2, CABP7, GOLGB1, TMIGD1, GSTM3, EDEM2, CST7, ZNF394, SRM, WDR88, APEX1, ABCA13, KRT24, TMC2, GRAMD4, NHS, DYNLT2B, SLC6A17, NOSTRIN,
ZNF684, WDR47, MYL7, RTN4RL2, TBC1D8B, IL31, KIAA0586, MAGOHB, AFP, LRCH4, KREMEN1, SLC26A5, OR56A1, PTCD2, TDRD12, RGS7, PEX11B, TRAPPC14, AMPH, SIRT4, GP1BA, GPR87, YOD1, WDR17, NEK5,
UQCC4, IDS, CNPY4, TMEM198, KIF9, TPH1, RETREG1, WDR76, CKAP2L, FOLH1, SLC5A5, CTBS, CERKL, TMEM256, ZNF665, CSTL1, SERPINE1, DSG1, CCR4, SLC44A3, GSTA2, SYDE1, FZD3, FBLN7, CTNND1,
CD70, SAXO2, SPATA9, ZNF449, NEU1, TMX1, BARHL2, PTPRO, PEX14, KLLN, BHLHE23, CDC14A, DSG4, VSTM2A, SCIN, EPS15L1, PSRC1, TESK1, SPACDR, MOCS2, CELA1, TAF7L, KLF12, OR6N2, SYT17,
PRKACA, AZGP1, EXO1, ERLEC1, TECPR1, IQCF2, ATL1, CMTM1, TMEM200A, HEYL, MAPK3, SAA4, MAP7D1, IGFLR1, PRPSAP2, ZKSCAN7, GPSM3, LRRC43, SYNPO2L, CCIN, VCPKMT, STMN2, SGSM3, HEPACAM2, RRAGB,
DORIP1, PDE1C, KCNC4, KCND1, PGM2L1, SCNN1G, PIGW, ZNF248, STAG3, UGT1A5, PIAS3, RYR1, PELI1, USP4, TARBP2, DDRGK1, CLEC1A, MS4A6A, ACY3, SH3GL3, TMEM161B, TLR9, LMAN2L, ZNF823, PITPNM1,
RFXAP, ACTR3C, PCDHGC5, KRT82, DGKH, UBE2V2, THNSL2, COA8, MPHOSPH8, ETV4, ANGPT1, LRP1, ATP2B4, ZFYVE27, ANKRD23, ANTKMT, SAXO6, TAGLN2, TP53I13, PINLYP, OR2G2, CYSLTR2, MYO18A, ELL2, TOR1AIP1,
HLCS, SVIP, NSUN2, CHI3L2, CTNND2, FBXO48, LTF, USP50, FAM161A, HENMT1, HNRNPUL2, GLT1D1, ANKRD31, LIPM, PHTF1, ZC3HC1, LRFN1, GPHA2, PCIF1, SH3GL2, PLXNA3, OR5H6, PLOD3, NXPH1, RNF151,
OR10H5, CAMK2G, EPPIN, PDE6C, LHFPL1, RASAL3, RALBP1, POTEE, NPFF, TXNDC11, ODAPH, TPD52L1, ST8SIA6, TMED5, ABCG1, TNFSF12, ARRDC2, BNIP5, ALDH1B1, ABCA6, SLITRK6, EDDM3B, NCKIPSD, PPARA, POLDIP3,
CCND2, NCEH1, KCNK4, ASB7, SPATA31G1, PLPP1, CC2D1B, IRF2, MCF2L2, AKR7A2, TNMD, ZNRF2, SLC25A45, SIT1, IFFO1, MBLAC1, YPEL4, CTSA, SEBOX, FRMPD1, TTLL7, DYM, UBXN6, NAA16, ADAM33,
RAPGEFL1, LHX9, ZSCAN21, KRTAP5-5, FAM228A, GDF10, IFT22, PARP16, NCR3LG1, PIGC, DCAF12L2, CRH, RGSL1, ZNF174, OPN4, ITGA11, PEX1, OR9I1, SPMIP3, MLF1, MBD4, CDH18, NXPE1, DCAF10, CLPSL2,
GTF2A1L, FRMD4B, TEX101, ENTR1, FILIP1L, NONO, YPEL3, SRGAP1, D2HGDH, HSPA13, PTPN22, ELOVL4, C19orf44, CBS, ADCY9, REEP1, SPEF1, TLR5, KCNA10, XRCC4, GRHL2, SLC16A4, OR5C1, TMEM126B, MARK1,
NUCB1, CSKMT, MTHFD2L, SMIM7, CBLN2, PIERCE1, ARL4A, IL1RAPL2, DIPK1A, SLC6A16, ELOVL6, PLPPR5, NPC1L1, SLC27A3, LY75, TNS3, ASCC1, KRTAP12-4, ATG4A, OR8K1, RNF10, OR10J1, SLC6A4, DRC8, CCL17,
DERL2, PRPS1, SLC25A1, SEMA3C, SYCP1, DLX5, TASP1, CYB561D1, CD9, PLPPR4, TAS2R46, EZH1, TIGD6, MAJIN, G6PC2, RASL12, GNG2, KRT9, PLA2G5, TRIM14, TGFBR1, AIF1L, UCMA, KIF22, ARL13A,
CSGALNACT2, VTN, GBA2, RAB13, RUFY3, SMCR8, KRT12, GINM1, MPPE1, CBLC, ZNF81, MAGEB1, SULT1E1, IDI1, TECR, CLCA1, CDC50B, P3H1, GRPR, IQGAP2, PRIMPOL, ASRGL1, CNGA1, WDR54, ZNF414,
TIMM17A, LIN7C, CLINT1, AP4S1, USP20, CSF3, TOMM7, SLC36A4, SAGE1, NCAM2, ARMCX6, CRIPT, ABHD14A, SPEM2, UBXN2B, CST2, SUGP2, STEAP2, FXYD6, SOX2, AGFG2, ALDH1A1, IGLL5, SRD5A1, CCDC81,
KIAA1143, FANCI, APMAP, MPZL2, PRKRIP1, COL9A1, SLC12A3, PCOLCE, TAS2R7, VAX1, CHODL, FIMP1, SMIM13, CDH24, MSRB2, HOXC4, SOS2, PRSS35, IL22RA1, PDZD4, ZNF484, STK24, PDGFC, HIPK1, C16orf89,
CPA2, HCCS, GABARAPL2, FBXO25, LCTL, OR8B12, BST1, SLC30A6, FAIM, LCN9, TLR6, ARID5B, LIN54, FAM181A, EFCAB11, CUTA, ZSCAN29, NODAL, FCER1G, STK3, TBX15, TRIM55, DNAI1, PABIR3, ZNF785,
ZNF319, VANGL1, ERG28, KLHL26, GCNT1, CZIB, ACOT12, TGFBR2, PTDSS1, GNA11, ARSK, DPY19L1, ZNF543, YBX2, SMPDL3B, ZNF573, BBS4, SCLY, MAP3K7CL, PSME3, F2R, NEMF, PRSS22, CCDC160, CRX,
ZNF793, FAR2, SLC25A24, NID1, CD52, TNNI3, PEBP4, DNAI3, STAM2, RAB33A, FGF21, PIGH, ZNF19, TARBP1, CGB7, AQP3, CGGBP1, TK2, C19orf38, BCL7C, ADAP2, CASP14, ZPBP2, PON3, HLA-DQA2,
CGAS, PPARD, ZMYND10, SIRT2, GLIS2, POMGNT1, FAM24B, SNX32, TDRD10, CD55, TSLIG3B, C20orf141, EHBP1L1, ZNF136, ZNF280C, SMIM3, ZNF57, TMEM128, TEAD3, SPAM1, UQCR11, NMB, TMEM108, EFNA1, ITIH1,
ARHGAP5, PLD5, TRIM77, PIR, PCED1B, CFAP69, CNN3, SLC46A3, SMYD2, NRIP3, ZNF658, COCH, HCAR1, CYP3A43, CCDC90B, TJAP1, TMEM196, DLGAP5, KISS1, SHLD1, OR2Z1, CARS2, ZBED8L, PPEF2, HNRNPA0,
NEK9, SLC19A2, NCKAP5L, ACACA, PAIP1, SCG3, OR7E24, CST8, FAM120C, CPSF7, TRIM43, KLHDC1, ZUP1, TMEM174, SLC2A4RG, NEXN, C22orf23, PANK2, RRP36, CKS2, OR51D1, TM2D1, CDK18, DHRS7, CNOT6,
SERPINB8, SLC39A14, HPSE2, NT5C3A, ZNF185, OR10A5, OXR1, AK7, MPDU1, FOXK1, KRT33A, RNF103

Link: https://depmap.org/portal/cell_line/ACH-000408
